Organism: Homo sapiens
Source: Gene Ontology annotations
Aspect: biological process
Evidence codes: IDA direct assay; IEA electronic annotation; IMP mutant phenotype

Genes annotated directly (4):
- RNF170 (ring finger protein 170): involved in, IDA PMID:31076723
- F2RL1 (F2R like trypsin receptor 1): involved in, IMP PMID:19865078
- TNFAIP3 (TNF alpha induced protein 3): involved in, IDA PMID:15474016
- UBQLN1 (ubiquilin 1): involved in, IEA

GO term: negative regulation of toll-like receptor 3 signaling pathway
Any process that stops, prevents, or reduces the frequency, rate, or extent of toll-like receptor 3 signaling pathway.
Identifier: GO:0034140
Synonyms: negative regulation of TLR3 signaling pathway; negative regulation of toll-like receptor 3 signalling pathway
Parent terms: is a regulation of toll-like receptor 3 signaling pathway; is a negative regulation of cytoplasmic pattern recognition receptor signaling pathway
Regulates: negatively regulates toll-like receptor 3 signaling pathway
